microRNA set: ZNF214
Species: Homo sapiens
Database: miEAA, miRTarBase mature

microRNAs (1):
hsa-miR-186-5p
